Organism: Macaca mulatta
Source: Gene Ontology annotations
Aspect: cellular component
Evidence codes: IBA biological aspect of ancestor; IEA electronic annotation

Genes annotated directly (2):
- FARSA (phenylalanyl-tRNA synthetase subunit alpha): part of, IBA; IEA
- FARSB (phenylalanyl-tRNA synthetase subunit beta): part of, IEA; IBA

GO term: phenylalanine-tRNA ligase complex
An enzyme complex that catalyzes the ligation of phenylalanine to tRNA(Phe), forming L-phenylalanyl-tRNA(Phe).
Identifier: GO:0009328
Parent terms: is a catalytic complex; part of cytoplasm
